Compound: Fluspirilene
Species: Homo sapiens
Database: DSigDB
Evidence: PubChem bioassay activity

Targets (38):
- ADRB2 (adrenoceptor beta 2)
- APAF1 (apoptotic peptidase activating factor 1)
- AR (androgen receptor): Potency 29.8493 uM
- ATAD5 (ATPase family AAA domain containing 5): Potency 25.9185 uM
- CBX1 (chromobox 1): Potency 39.8107 uM
- CYP1A2 (cytochrome P450 family 1 subfamily A member 2)
- CYP2D6 (cytochrome P450 family 2 subfamily D member 6 (gene/pseudogene)): Potency 1.5849 uM; Potency 10.0 uM
- DRD2 (dopamine receptor D2)
- DRD3 (dopamine receptor D3)
- EHMT2 (euchromatic histone lysine methyltransferase 2): Potency 10.0 uM; Potency 35.4813 uM
- GMNN (geminin DNA replication inhibitor): Potency 26.6086 uM
- GNA15 (G protein subunit alpha 15)
- HCRTR1 (hypocretin receptor 1)
- HTR1A (5-hydroxytryptamine receptor 1A)
- HTR1D (5-hydroxytryptamine receptor 1D)
- HTR1E (5-hydroxytryptamine receptor 1E)
- HTR2A (5-hydroxytryptamine receptor 2A)
- HTT (huntingtin): Potency 14.1254 uM
- IDH1 (isocitrate dehydrogenase (NADP(+)) 1): Potency 8.1995 uM
- KCNH2 (potassium voltage-gated channel subfamily H member 2): Potency 0.3162 uM
- MAP1LC3A (microtubule associated protein 1 light chain 3 alpha)
- MAP4K2 (mitogen-activated protein kinase kinase kinase kinase 2)
- MDM2 (MDM2 proto-oncogene)
- MDM4 (MDM4 regulator of p53)
- MPHOSPH8 (M-phase phosphoprotein 8): Potency 14.1254 uM
- NPSR1 (neuropeptide S receptor 1): Potency 7.9433 uM; Potency 12.5893 uM
- NTSR1 (neurotensin receptor 1)
- OPRD1 (opioid receptor delta 1)
- OPRM1 (opioid receptor mu 1)
- PPARD (peroxisome proliferator activated receptor delta): Potency 26.6011 uM
- PPARG (peroxisome proliferator activated receptor gamma): Potency 26.6011 uM
- PPP1CA (protein phosphatase 1 catalytic subunit alpha)
- SMAD3 (SMAD family member 3): Potency 11.2202 uM
- STK33 (serine/threonine kinase 33)
- TAAR1 (trace amine associated receptor 1)
- TDP1 (tyrosyl-DNA phosphodiesterase 1): Potency 3.3498 uM; Potency 5.8048 uM; Potency 9.2 uM
- THPO (thrombopoietin): Potency 12.5893 uM
- XBP1 (X-box binding protein 1): Absolute IC50 (XBP1) 10.0 uM
